# positive regulation of interleukin-1 secretion

Organism: Homo sapiens
Source: Harmonizome dataset GO Biological Process Annotations
Set type: biological process
Association: gene-biological process associations from curated gene annotations
Measurement: association by literature curation

Any process that activates or increases the frequency, rate or extent of the regulated release of interleukin-1 from a cell. (Gene Ontology, GO_0050716)

Genes (20):
AIM2, CARD8, CASP1, CASP5, CCL19, CCL3, IFNAR1, IFNG, NLRP1, NLRP12, NLRP2, NLRP3, NOD2, P2RX7, PANX1, PYCARD, PYDC1, SAA1, TRIM16, WNT5A

Link: http://amigo.geneontology.org/amigo/term/GO:0050716
